Organism: Mus musculus
Source: miEAA, GO Annotations indirect mature

microRNAs (5):
mmu-let-7b-5p, mmu-miR-199a-5p, mmu-miR-24-3p, mmu-miR-17-5p, mmu-miR-15a-5p

microRNA set: extrinsic component of Golgi membrane (GO:0090498)
